cellular response to nitrogen levels
Homo sapiens, Harmonizome dataset GO Biological Process Annotations

Any process that results in a change in state or activity of a cell (in terms of movement, secretion, enzyme production, gene expression, etc.) as a result of a stimulus reflecting the presence, absence, or concentration of inorganic nitrogen. (Gene Ontology, GO_0043562)

Link: http://amigo.geneontology.org/amigo/term/GO:0043562
Set type: biological process
Association: gene-biological process associations from curated gene annotations
Measurement: association by literature curation

Genes (19):
WDR45 ATG4A ATG4B MAP1LC3C BECN1 ATG7 ATG2A ATG5 MAP1LC3A MAP1LC3B2 GABARAPL2 ATG2B WDR45B ATG12 WIPI2 ATG4C ATG4D MAP1LC3B WIPI1
